# positive regulation of mitotic cell cycle DNA replication

Organism: Schizosaccharomyces pombe
Source: Gene Ontology annotations
Aspect: biological process
Evidence codes: EXP inferred from experiment

Any process that activates or increases the frequency, rate or extent of mitotic cell cycle DNA replication.

Genes annotated directly (1):
- cdc2 (cyclin-dependent protein kinase Cdk1/Cdc2): involved in, EXP PMID:11937031

Further genes annotated to more specific terms (2):
dfp1, hsk1

Identifier: GO:1903465
Synonyms: positive regulation of DNA replication involved in S phase involved in mitotic cell cycle; positive regulation of DNA replication involved in S-phase involved in mitotic cell cycle; positive regulation of mitotic nuclear cell cycle DNA replication; up regulation of DNA replication involved in S phase involved in mitotic cell cycle; up regulation of DNA replication involved in S-phase involved in mitotic cell cycle; up regulation of mitotic cell cycle DNA replication
Parent terms: is a positive regulation of nuclear cell cycle DNA replication; is a positive regulation of mitotic cell cycle; is a regulation of mitotic cell cycle DNA replication
Regulates: positively regulates mitotic DNA replication
Child terms with annotated genes: positive regulation of DNA replication initiation (2)
